GO term: histone ubiquitin ligase activity
Species: Canis lupus familiaris
Database: Gene Ontology annotations
Description: Catalysis of the transfer of ubiquitin to a histone substrate.
Identifier: GO:0140852
Parent terms: is a ubiquitin protein ligase activity; is a histone modifying activity
Child terms with annotated genes: histone H2A ubiquitin ligase activity (2); histone H2B ubiquitin ligase activity (2); histone H3 ubiquitin ligase activity (3); histone H4 ubiquitin ligase activity (1)
Aspect: molecular function
Evidence codes: IEA electronic annotation

Genes annotated directly (3):
- HUWE1 (HECT, UBA and WWE domain containing E3 ubiquitin protein ligase 1): enables, IEA
- DTX3L (deltex E3 ubiquitin ligase 3L): enables, IEA
- RNF168 (ring finger protein 168): enables, IEA

Further genes annotated to more specific terms (6):
- HLTF (helicase like transcription factor)
- RNF20 (ring finger protein 20)
- RNF2 (ring finger protein 2)
- PHF7 (PHD finger protein 7)
- UHRF1 (ubiquitin like with PHD and ring finger domains 1)
- MSL2 (MSL complex subunit 2)
